Transcription factor: ZNF502 (zinc finger protein 502)
Species: Homo sapiens
Database: TFLink, small- and large-scale evidence

Targets (27):
- DR1 (down-regulator of transcription 1)
- IRGQ (immunity related GTPase Q)
- GTPBP3 (GTP binding protein 3, mitochondrial)
- FGD4 (FYVE, RhoGEF and PH domain containing 4)
- ARK2C (arkadia (RNF111) C-terminal like ring finger ubiquitin ligase 2C)
- TSNAX (translin associated factor X)
- HEY1 (hes related family bHLH transcription factor with YRPW motif 1)
- PAXBP1 (PAX3 and PAX7 binding protein 1)
- ZNF461 (zinc finger protein 461)
- PHLDA3 (pleckstrin homology like domain family A member 3)
- ERGIC3 (ERGIC and golgi 3)
- SUCO (SUN domain containing ossification factor)
- SUPT6H (SPT6 homolog, histone chaperone and transcription elongation factor)
- CITED1 (Cbp/p300 interacting transactivator with ED-rich tail 1)
- FAM228B (family with sequence similarity 228 member B)
- SDF2 (stromal cell derived factor 2)
- RNF19A (ring finger protein 19A, RBR E3 ubiquitin protein ligase)
- ANO8 (anoctamin 8)
- PFN4 (profilin family member 4)
- CACUL1 (CDK2 associated cullin domain 1)
- ZNF221 (zinc finger protein 221)
- PLEKHH2 (pleckstrin homology, MyTH4 and FERM domain containing H2)
- NOP56 (NOP56 ribonucleoprotein)
- SHISA8 (shisa family member 8)
- UNC13A (unc-13 homolog A)
- DAND5 (DAN domain BMP antagonist family member 5)
- PAPSS1 (3'-phosphoadenosine 5'-phosphosulfate synthase 1)
